Organism: Homo sapiens
Source: Harmonizome dataset CCLE Cell Line Gene CNV Profiles
Set type: cell line
Association: gene-cell line associations by copy number variation of gene across cell lines
Measurement: copy number variation by microarray

High copy number (19):
- SLC8A1 (solute carrier family 8 member A1)
- AGRN (agrin)
- MIR3938 (microRNA 3938)
- ERC2 (ELKS/RAB6-interacting/CAST family member 2)
- WWC3 (WWC family member 3)
- RABGAP1L (RAB GTPase activating protein 1 like)
- VBP1 (VHL binding protein 1)
- TERT (telomerase reverse transcriptase)
- SPANXA2-OT1 (SPANXA2 overlapping transcript 1)
- PLCL1 (phospholipase C like 1 (inactive))
- IGSF9B (immunoglobulin superfamily member 9B)
- LOC100130451
- GLOD4 (glyoxalase domain containing 4)
- RPTOR (regulatory associated protein of MTOR complex 1)
- LINGO2 (leucine rich repeat and Ig domain containing 2)
- SPDYA (speedy/RINGO cell cycle regulator family member A)
- LINC01193 (long independently transcribed non-coding RNA 1193)
- RBFOX1 (RNA binding fox-1 homolog 1)
- MTHFD1L (methylenetetrahydrofolate dehydrogenase (NADP+ dependent) 1 like)

Low copy number (57):
- SELENOT (selenoprotein T)
- LINC00309 (long independently transcribed non-coding RNA 309)
- SUPT3H (SPT3 homolog, SAGA and STAGA complex component)
- GUSBP2 (GUSB pseudogene 2)
- DNAJC27-AS1 (DNAJC27 antisense RNA 1)
- KANSL3 (KAT8 regulatory NSL complex subunit 3)
- ARID5A (AT-rich interaction domain 5A)
- NEURL3 (neuralized E3 ubiquitin protein ligase 3)
- FER1L5 (fer-1 like family member 5)
- LMAN2L (lectin, mannose binding 2 like)
- ANKRD39 (ankyrin repeat domain 39)
- CNNM3 (cyclin and CBS domain divalent metal cation transport mediator 3)
- ANKRD23 (ankyrin repeat domain 23)
- CNNM4 (cyclin and CBS domain divalent metal cation transport mediator 4)
- ADRA2B (adrenoceptor alpha 2B)
- MIR3127 (microRNA 3127)
- ITPRIPL1 (ITPRIP like 1)
- CIAO1 (cytosolic iron-sulfur assembly component 1)
- STARD7 (StAR related lipid transfer domain containing 7)
- TMEM127 (transmembrane protein 127)
- DUSP2 (dual specificity phosphatase 2)
- STARD7-AS1 (STARD7 antisense RNA 1)
- SNRNP200 (small nuclear ribonucleoprotein U5 subunit 200)
- ASTL (astacin like metalloendopeptidase)
- HEPH (hephaestin)
- TPH2 (tryptophan hydroxylase 2)
- FAM178B (family with sequence similarity 178 member B)
- NCAPH (non-SMC condensin I complex subunit H)
- SEMA4C (semaphorin 4C)
- NPL (N-acetylneuraminate pyruvate lyase)
- NR1H4 (nuclear receptor subfamily 1 group H member 4)
- SMURF2 (SMAD specific E3 ubiquitin protein ligase 2)
- LRP5L (LDL receptor related protein 5 like (pseudogene))
- LOC644669
- PUS7 (pseudouridine synthase 7)
- MICAL2 (microtubule associated monooxygenase, calponin and LIM domain containing 2)
- DENND1A (DENN domain containing 1A)
- AFF2 (ALF transcription elongation factor 2)
- PAG1 (phosphoprotein membrane anchor with glycosphingolipid microdomains 1)
- SCN3B (sodium voltage-gated channel beta subunit 3)
- CLTC (clathrin heavy chain)
- EFCAB12 (EF-hand calcium binding domain 12)
- PTRH2 (peptidyl-tRNA hydrolase 2)
- FAHD2B (fumarylacetoacetate hydrolase domain containing 2B)
- BCAS3 (BCAS3 microtubule associated cell migration factor)
- FBXL7 (F-box and leucine rich repeat protein 7)
- ABCA13 (ATP binding cassette subfamily A member 13)
- DORIP1 (dopamine receptor interacting protein 1)
- KLHL28 (kelch like family member 28)
- MTAP (methylthioadenosine phosphorylase)
- LCE3D (late cornified envelope 3D)
- CD2AP (CD2 associated protein)
- TOGARAM1 (TOG array regulator of axonemal microtubules 1)
- VMP1 (vacuole membrane protein 1)
- THADA (THADA armadillo repeat containing)
- CHN2 (chimerin 2)
- GALNT13 (polypeptide N-acetylgalactosaminyltransferase 13)

Gene set: HT1080
